# maleylacetoacetate isomerase activity

Organism: Homo sapiens
Source: Gene Ontology annotations
Aspect: molecular function
Evidence codes: IBA biological aspect of ancestor; IDA direct assay; IEA electronic annotation; TAS traceable author statement

Catalysis of the reaction: 4-maleylacetoacetate = 4-fumarylacetoacetate.

Genes annotated directly (1):
- GSTZ1 (glutathione S-transferase zeta 1): enables, TAS PMID:10373324; IDA PMID:10739172; IEA; IBA

Identifier: GO:0016034
Parent terms: is a cis-trans isomerase activity
